KLHL36 (Homo sapiens): relations recorded in curated interaction databases

KLHL36 interacts with AAR2 (IntAct/BioGRID) [PMID 26186194, 28514442, 33961781]; ANKRD12 (BioGRID) [PMID 33961781]; APEX1 (IntAct/BioGRID) [PMID 26186194, 28514442, 33961781]; ATXN1 (IntAct) [PMID 32814053]; B3GAT1 (BioGRID) [PMID 33961781]; C15orf40 (BioGRID) [PMID 33961781]; CASP6 (IntAct) [PMID 32814053]; CASP7 (IntAct) [PMID 32814053]; CD2BP2 (IntAct/BioGRID) [PMID 28514442, 28561026, 33961781]; COPS5 (IntAct/BioGRID) [PMID 21145461]; CUL3 (IntAct/BioGRID) [PMID 21145461, 28514442, 33961781, 34591642, 34878901, 35563538]; DNAJC27 (BioGRID) [PMID 33961781]; EIF1AY (IntAct/BioGRID) [PMID 28514442, 33961781]; GPS1 (BioGRID) [PMID 33961781]; HEXB (IntAct) [PMID 32814053]; HIP1 (IntAct) [PMID 32814053]; HMGN1 (BioGRID) [PMID 33961781]; HMGN2 (IntAct/BioGRID) [PMID 28514442, 33961781]; HMGN4 (BioGRID) [PMID 33961781]; HOGA1 (BioGRID) [PMID 33961781]; HSP90AA1 (BioGRID) [PMID 22939624]; HSP90AB1 (IntAct) [PMID 22939624]; HSPA8 (IntAct/BioGRID) [PMID 28514442, 33961781]; INA (IntAct/BioGRID) [PMID 28514442]; ITM2A (IntAct/BioGRID) [PMID 28514442, 33961781].
KLHL36 interacts with LAMP2 (IntAct) [PMID 32814053]; NUDCD3 (IntAct) [PMID 25036637]; OVOL2 (BioGRID) [PMID 33961781]; P4HB (IntAct) [PMID 32814053]; PACRG (IntAct/BioGRID) [PMID 26186194, 28514442, 33961781]; PAPLN (IntAct/BioGRID) [PMID 28514442, 33961781]; PDAP1 (BioGRID) [PMID 33961781]; PLP1 (IntAct) [PMID 32814053]; PRPF40A (IntAct) [PMID 32814053]; RNASEH2A (IntAct/BioGRID) [PMID 26496610]; RNF41 (BioGRID) [PMID 33961781]; SGO1 (IntAct/BioGRID) [PMID 26496610]; SLC6A15 (IntAct/BioGRID) [PMID 28514442, 33961781]; SOD1 (IntAct) [PMID 32814053]; STEEP1 (IntAct/BioGRID) [PMID 26186194, 28514442, 33961781]; SUN5 (BioGRID) [PMID 33961781]; TAOK2 (IntAct/BioGRID) [PMID 32707033]; TARDBP (IntAct) [PMID 32814053]; TOP3B (BioGRID) [PMID 35748872]; TPP2 (IntAct/BioGRID) [PMID 28514442, 33961781]; TRIM55 (BioGRID) [PMID 31391242]; TRIM63 (BioGRID) [PMID 31391242]; UBXN2B (BioGRID) [PMID 26389662]; VIRMA (BioGRID) [PMID 29507755].
KLHL36 is in a complex with CUL3 (IntAct) [PMID 14681455, 24959344, 29249570, 35580799]; RBX1 (IntAct) [PMID 14681455, 24959344, 29249570, 35580799].